# DOT1L (DOT1 like histone lysine methyltransferase)

Organism: Homo sapiens
Source: ChEA3 tissue library, colon
Content: genes co-expressed with the factor in samples of this tissue

Co-expressed genes (300):
REXO1, SRRM2, KMT2B, PCNX3, FBRSL1, KMT2D, SRCAP, FZR1, ATP13A1, CABIN1, ARHGAP39, PRR12, GAK, GBF1, CPSF1, C1orf159, HCFC1, PLXNB2, PHRF1, ANAPC2, TMEM259, BAG6, ITPR3, SREBF2, EDC4,
MUM1, SETD1A, CSNK1D, EP400, CAPN15, ANO8, TMEM94, ATXN2L, EME2, INTS1, AP3D1, SYMPK, HIP1R, TAF1C, PI4KAP2, TNRC18, TCF25, MAP2K7, ANKRD11, AP2A2, CLUH, SCRIB, PNKP, CNOT3, ARID1A,
ANKRD52, SF1, SAMD4B, MZF1, POLRMT, RAVER1, MIDN, ZBTB12BP, POLG, INTS11, LENG8, SNAPC4, SMARCA4, INF2, TSC2, SETD1B, PITPNM1, HGS, UPF1, CAMSAP3, NCOR2, BRD4, PIDD1, PRRC2A, SEC16A,
MGRN1, KIFC2, CHERP, WIZ, RP11-1212A22.1, ARHGDIA, BICRA, MYO9B, SPEN, FBXL19, TBC1D10B, ZFYVE28, DGCR8, RFX1, SIN3B, FBRS, TUBGCP6, CEP170B, ATAD3B, TRIM11, MAST2, LLGL2, CREBBP, ARFGAP1, KHSRP,
PKD1, KLF16, GSE1, DNAH1, STRN4, POM121, XAB2, PPRC1, ZNF384, ATG4B, NELFA, CIC, DGKQ, ACIN1, NDOR1, SELENOO, MICAL3, AHDC1, NOTCH1, ACAP3, PLXNA3, ADGRL1, PNPLA6, PTOV1, PTBP1,
SFSWAP, CDC42BPG, NACC1, CYP2D8P, SACK1H, FUS, PPP6R2, UBE2O, RNF123, ZNF142, PKD1P6, MINK1, GSK3A, RP11-958N24.1, MIB2, HSF1, ZMIZ2, WHRN, TOP3B, LZTR1, SCAMP4, ILF3, HCN3, KLHDC4, ARHGAP33,
PACS2, TRAF4, ULK3, NALF2, ZNF276, PRRC2B, FAAP100, PI4KA, GRIN1, ZNF865, TAOK2, GGA1, NISCH, ZNF335, ATN1, ZNF592, DGKD, HDAC6, WDR90, BRD1, SUGP2, NCLN, CARD10, SBF1, MAML1,
RAI1, SGSM2, MATCAP1, ESPN, CLASRP, POLR2A, RNF207, SF3A1, FOXP4, ZNF598, RHOT2, FLII, STK36, SLC38A10, FBXW5, DAZAP1, TICAM1, ZDHHC8, GDI1, PNPLA2, SMG5, MED24, LARP4B, BAZ2A, POM121C,
BCORL1, PPP6R1, ZC3H18, TSEN54, MAPK8IP3, ATP2A2, RNPS1, CRTC1, DVL1, MYO7B, SEC31B, GTPBP3, SMG7, RP11-47A17.2, SKI, DNM2, TET3, SAFB2, PAX2, DVL3, CTC-507E2.2, LTB4R2, AKAP17A, CSNK1G2, PLXNB1,
RP11-368J22.2, ABCA2, ARHGAP27, HIC2, CHKB-CPT1B, KCTD13, U2AF2, BCL9L, FGFR3, MED15, MAP1S, CARM1, CACNB1, SNRNP70, CAPN1, NHSL3, USP36, ATG2A, SLC8B1, GYS1, SLC6A7, TNPO2, MLLT1, MAMDC4, PKD1P5,
LINGO1, RAD9A, CROCC, NPHP4, ANO9, CCNL2, TAF4, DUSP8, SPACA4, DAGLA, UCKL1, SRRT, FASN, DNHD1, PRR14, ZCCHC14, TJAP1, CAMTA2, POFUT2, SKIC2, SLC12A7, DDX51, MICAL1, MIGA2, PLCB3,
HCN4, TRPM4, CICP14, CLK2, MAP2K3, ENGASE, SETD5, NELFB, CTDNEP1, GGT7, SCAP, RP11-864J10.2, PHF2, TRIM28, SDF4, MARCKSL1P1, RNF31, PPIL2, USP19, SLC29A2, WASH6P, CAPN10, BAHCC1, RBM14, STK11
